Organism: Mus musculus
Source: Gene Ontology annotations
Aspect: molecular function
Evidence codes: IBA biological aspect of ancestor; IEA electronic annotation; IGI genetic interaction; ISO sequence orthology; ISS sequence or structural similarity

Genes annotated directly (3):
- Nmrk1: enables, IGI with Nmrk2 (part of NAD+ biosynthetic process via the salvage pathway) PMID:34403688; IEA; ISS; IBA; 1 more
- Uprt (uracil phosphoribosyltransferase): enables, IBA
- Nmrk2: enables, IGI with Nmrk1 (part of NAD+ biosynthetic process via the salvage pathway) PMID:34403688; IEA; ISS; IBA; 1 more

GO term: nicotinate riboside kinase activity
Catalysis of the reaction: N-ribosylnicotinate + ATP = ADP + 2 H+ + nicotinate mononucleotide.
Identifier: GO:0061769
Synonyms: nicotinic acid riboside kinase activity; ribosylnicotinate kinase activity; ribosylnicotinic acid kinase activity
Parent terms: is a kinase activity; is a phosphotransferase activity, alcohol group as acceptor
